# pigment cell differentiation

Organism: Macaca mulatta
Source: Gene Ontology annotations
Aspect: biological process
Evidence codes: IEA electronic annotation

The process in which a relatively unspecialized cell acquires the specialized features of a pigmented cell, such as a melanocyte.

Genes annotated directly (1):
- CD63 (CD63 molecule): involved in, IEA

Further genes annotated to more specific terms (17):
BLOC1S6, RAB32, MITF, RAB38, KIT, ADAMTS20, ANKRD27, OCA2, ENPP1, AP1G1, AP3D1, CITED1, LRMDA, TYRP1, BLOC1S3, OR51E2, AP1M1

Identifier: GO:0050931
Synonyms: chromatophore differentiation; pigmented cell differentiation
Parent terms: is a cell differentiation; part of developmental pigmentation
Child terms with annotated genes: melanocyte differentiation (8); pigment granule maturation (10); pigment cell development (1)
